Disease: autosomal dominant combined immunodeficiency due to partial IL6ST deficiency
Species: Homo sapiens
Database: GenCC gene-disease validity submissions
Identifier: MONDO:0958117

Genes (1):
- IL6ST (interleukin 6 cytokine family signal transducer): supportive (autosomal dominant, Orphanet) PMID:35748970
